Organism: Saccharomyces cerevisiae S288C
Source: Alliance of Genome Resources disease annotations
Evidence codes: ISS sequence or structural similarity

Associated genes (1):
- THS1 (threonine--tRNA ligase THS1): implicated, ISS based on TARS1 (Hsa) PMID:31374204

Further genes annotated to more specific terms (4):
- CWC24 (U2-type spliceosomal complex subunit CWC24)
- ALA1 (alanine--tRNA ligase)
- MES1 (methionine--tRNA ligase MES1)
- TFA2 (transcription factor TFIIE subunit TFA2)

Disease: nonphotosensitive trichothiodystrophy
A trichothiodystrophy characterized by absence of extreme sensitivity to UV radiation.
Identifier: DOID:0111867
Synonyms: ABHS; Amish Brittle Hair Brain Syndrome; Amish Brittle Hair Syndrome; BIDS; BIDS BRITTLE HAIR-IMPAIRED INTELLECT-DECREASED FERTILITY-SHORT STATURE SYNDROME; BIDS Syndrome
Parent terms: is a trichothiodystrophy
Child terms with annotated genes: nonphotosensitive trichothiodystrophy 8 (1); nonphotosensitive trichothiodystrophy 9 (1); nonphotosensitive trichothiodystrophy 5 (1); nonphotosensitive trichothiodystrophy 7 (1); nonphotosensitive trichothiodystrophy 6 (1)
